Organism: Mus musculus
Source: MSigDB 2026.2.Mm, GO biological process

Members (61):
- Ap3b1 (adaptor-related protein complex 3, beta 1 subunit)
- Ap3d1 (adaptor-related protein complex 3, delta 1 subunit)
- Ap4m1 (adaptor-related protein complex AP-4, mu 1)
- Ate1 (arginyltransferase 1)
- Atg14 (autophagy related 14)
- Becn1 (beclin 1, autophagy related)
- Clu (clusterin)
- Gcc2 (GRIP and coiled-coil domain containing 2)
- Gga3 (golgi associated, gamma adaptin ear containing, ARF binding protein 3)
- Gnptab (N-acetylglucosamine-1-phosphate transferase, alpha and beta subunits)
- Hdac6 (histone deacetylase 6)
- Hgs (HGF-regulated tyrosine kinase substrate)
- Hspa8 (heat shock protein family A (Hsp70) member 8)
- Igf2r (insulin-like growth factor 2 receptor)
- Igtp (interferon gamma induced GTPase)
- Irgm1 (immunity-related GTPase family M member 1)
- Irgm2 (immunity-related GTPase family M member 2)
- Kat5 (K(lysine) acetyltransferase 5)
- Kcmf1 (potassium channel modulatory factor 1)
- Lamp2 (lysosomal-associated membrane protein 2)
- Laptm5 (lysosomal-associated protein transmembrane 5)
- Lhcgr (luteinizing hormone/choriogonadotropin receptor)
- Lypla1 (lysophospholipase 1)
- Lyset (lysosomal enzyme trafficking factor)
- M6pr (mannose-6-phosphate receptor, cation dependent)
- Mon1a (MON1 homolog A, secretory traffciking associated)
- Mon1b (MON1 homolog B, secretory traffciking associated)
- Mon2 (MON2 homolog, regulator of endosome to Golgi trafficking)
- Nbr1 (NBR1, autophagy cargo receptor)
- Ncoa4 (nuclear receptor coactivator 4)
- Ndp (Norrie disease (pseudoglioma) (human))
- Nedd4 (neural precursor cell expressed, developmentally down-regulated 4)
- Pik3c3 (phosphatidylinositol 3-kinase catalytic subunit type 3)
- Pik3r4 (phosphoinositide-3-kinase regulatory subunit 4)
- Ptpn23 (protein tyrosine phosphatase, non-receptor type 23)
- Rab7 (RAB7, member RAS oncogene family)
- Scarb2 (scavenger receptor class B, member 2)
- Smurf1 (SMAD specific E3 ubiquitin protein ligase 1)
- Snf8 (SNF8, ESCRT-II complex subunit, homolog (S. cerevisiae))
- Snx16 (sorting nexin 16)
- Sorl1 (sortilin-related receptor, LDLR class A repeats-containing)
- Sort1 (sortilin 1)
- Sqstm1 (sequestosome 1)
- Stam (signal transducing adaptor molecule (SH3 domain and ITAM motif) 1)
- Tnfaip3 (tumor necrosis factor, alpha-induced protein 3)
- Ubr4 (ubiquitin protein ligase E3 component n-recognin 4)
- Vps25 (vacuolar protein sorting 25)
- Vps28 (vacuolar protein sorting 28)
- Vps36 (vacuolar protein sorting 36)
- Vps37a (vacuolar protein sorting 37A)
- Vps37b (vacuolar protein sorting 37B)
- Vps37c (vacuolar protein sorting 37C)
- Vps37d (vacuolar protein sorting 37D)
- Vps41 (VPS41 HOPS complex subunit)
- Vps4a (vacuolar protein sorting 4A)
- Vps53 (VPS53 GARP complex subunit)
- Vps54 (VPS54 GARP complex subunit)
- Vps8 (VPS8 CORVET complex subunit)
- Zdhhc12 (zinc finger, DHHC domain containing 12)
- Zdhhc19 (zinc finger, DHHC domain containing 19)
- Zfyve16 (zinc finger, FYVE domain containing 16)

Gene list: GOBP_ESTABLISHMENT_OF_PROTEIN_LOCALIZATION_TO_VACUOLE
establishment of protein localization to vacuole
Exact source: GO:0072666
